# positive regulation of cardiac muscle myoblast proliferation

Organism: Mus musculus
Source: Gene Ontology annotations
Aspect: biological process
Evidence codes: IEA electronic annotation; ISO sequence orthology

Any process that activates or increases the frequency, rate or extent of cardiac muscle myoblast proliferation.

Genes annotated directly (3):
- Atf2 (activating transcription factor 2): involved in, IEA; ISO
- Gata6 (GATA binding protein 6): involved in, IEA; ISO
- Meis2 (Meis homeobox 2): involved in, IEA; ISO

Identifier: GO:0110024
Parent terms: is a regulation of cardiac muscle myoblast proliferation; is a positive regulation of myoblast proliferation
Regulates: positively regulates cardiac muscle myoblast proliferation
